H3118
Homo sapiens, Harmonizome dataset COSMIC Cell Line Gene CNV Profiles

cell line derived from -666 (Catalogue of Somatic Mutations In Cancer)

Set type: cell line
Association: gene-cell line associations by copy number variation of gene across cell lines
Measurement: copy number variation by microarray

High copy number (7):
ARL4A SCIN ETV1 VWDE TMEM106B THSD7A DGKB

Low copy number (3):
NSFP1, ARL17A, ALG1L2
